Set: elmo1
Organism: Homo sapiens
Source: Harmonizome dataset GeneRIF Biological Term Annotations
Set type: biological term
Association: gene-biological term associations from literature-supported statements describing functions of genes
Measurement: association by literature curation
engulfment and cell motility 1. This gene encodes a member of the engulfment and cell motility protein family. These proteins interact with dedicator of cytokinesis proteins to promote phagocytosis and cell migration. Increased expression of this gene and dedicator of cytokinesis 1 may promote glioma cell invasion, and single nucleotide polymorphisms in this gene may be associated with diabetic nephropathy. Alternative splicing results in multiple transcript variants. [provided by RefSeq, Aug 2013] (NCBI Entrez Gene Database, 9844)

Genes (5):
DOCK1, ELMO1, RAC1, PTGS2, DOCK2
